Organism: Escherichia coli K-12
Source: Gene Ontology annotations
Aspect: biological process
Evidence codes: IDA direct assay; IEA electronic annotation; IGI genetic interaction; IMP mutant phenotype

Genes annotated directly (4):
- hrpA (ATP-dependent 3'->5' RNA helicase HrpA): acts upstream of or within, IMP PMID:15186427
- pcnB (poly(A) polymerase I): acts upstream of or within, IDA PMID:10361280; IMP PMID:17040898; IGI with cca, pnp PMID:9435023
- rluA (23S rRNA pseudouridine(746) and tRNA pseudouridine(32) synthase): acts upstream of or within, IMP PMID:10383384 | involved in, IEA
- truC (tRNA pseudouridine(65) synthase): acts upstream of or within, IMP PMID:11720289 | involved in, IEA

Genes annotated directly: involved in, IEA (12):
rluF, rsuA, truB, rluB, rluC, trmA, truA, ygfZ, truD, rlmC, rluE, rluD

Further genes annotated to more specific terms (82):
tadA, psuG, queE, queA, rsmJ, tusC, tsaD, tcdA, tusA, dusB, trmD, tsaB, rlmJ, rimO, selU, yfiC, tusD, gluQ, rlmG, rlhA, mnmG, trmJ, rlmF, yjtD, tsaC,
ttcA, selA, rlmN, tsaE, trhO, trmB, rlmA, iscS, rsmB, RdsA, fmt, trmH, dusC, mnmA, cmoB, queD, tmcA, alkB, rsmI, rsmC, queG, rlmB, cmoM, yfjP, mnmE,
rlmH, queC, miaA, trmO, ykfA, rlmL, queF, tgt, csdE, rsmE, tilS, folE, tapT, dusA, rsmH, thiI, mnmC, rsmA, rsmF, tusB, rlmD, yfhL, cmoA, selD, trhP,
rsmD, trmL, miaB, tusE, rlmI, rsmG, rlmE

GO term: RNA modification
The covalent alteration of one or more nucleotides within an RNA molecule to produce an RNA molecule with a sequence that differs from that coded genetically.
Identifier: GO:0009451
Parent terms: is a RNA metabolic process; is a macromolecule modification
Child terms with annotated genes: rRNA modification (33); RNA methylation (38); pseudouridine synthesis (12); tRNA modification (65); base conversion or substitution editing (1); mRNA modification (2); oxidative RNA demethylation (1); RNA acetylation (1)
